C1q Deficiency 3
Rattus norvegicus, Rat Genome Database disease ontology annotations

A C1q deficiency caused by homozygous mutation in the C1QC gene on chromosome 1p36.

Identifier: DOID:9007652
Synonyms: C1QC-RELATED CONDITION; C1QD3
Parent terms: is a C1q Deficiency
Evidence codes: ISO sequence orthology

Genes annotated directly (1):
- C1qc (complement C1q C chain): ISO from OMIM; ISO from ClinVar PMID:24157463
